Organism: Homo sapiens
Source: GenCC gene-disease validity submissions

Genes (1):
- EPS8L2 (EPS8 signaling adaptor L2): strong (autosomal recessive, Labcorp Genetics (formerly Invitae)) PMID:23918390 PMID:26282398; strong (autosomal recessive, PanelApp Australia) PMID:23918390 PMID:26282398

Disease: hearing loss, autosomal recessive 106
Identifier: MONDO:0033198
